GO term: regulation of protein secretion
Species: Xenopus tropicalis
Database: Gene Ontology annotations
Description: Any process that modulates the frequency, rate or extent of the controlled release of a protein from a cell.
Identifier: GO:0050708
Parent terms: is a regulation of protein transport; is a regulation of secretion by cell
Regulates: regulates protein secretion
Child terms with annotated genes: negative regulation of protein secretion (5); positive regulation of protein secretion (8); regulation of insulin secretion (14)
Aspect: biological process
Evidence codes: IBA biological aspect of ancestor

Genes annotated directly (1):
- rhbdf2 (rhomboid 5 homolog 2): involved in, IBA

Further genes annotated to more specific terms (19):
tfap2b, pofut3, rhbdf1, rfx3, chga, LOC101733670, golph3l, sstr5, c2cd2l, pofut4, gck, gip, adcy8, gcg, LOC100498032, uqcc2, foxo1, syt7, sergef
